microRNA: mmu-miR-3569-5p
Species: Mus musculus
Database: DIANA-TarBase v9

Targets supported by HITS-CLIP (8):
Gabarap, 0610030E20Rik, Xbp1, Taf15, Rnf111, Tnrc6b, Vmp1, Clptm1l
